Structure: bilateral local interneuron of the adult antennal lobe
Species: Drosophila melanogaster
Database: Alliance of Genome Resources curated wild-type expression
Description: Local interneuron of the adult antennal lobe that innervates only the ipsilateral and contralateral antennal lobes.
Identifier: FBbt:00110635
Synonyms: bilaterally projecting LN
Parent terms: is a adult antennal lobe local neuron

Genes expressed here (3):
- Hel89B (Helicase 89B): (adult stage, in situ reporter) PMID:22592945
- me31B (maternal expression at 31B): (adult stage, immunohistochemistry) PMID:21267420
- Ntan1 (N-terminal amidohydrolase 1): (adult stage, in situ reporter) PMID:22592945
